# GO0060754 positive regulation of mast cell chemotaxis

Organism: Mus musculus
Source: miEAA, miRWalk GO mature

microRNAs (5):
mmu-miR-340-5p, mmu-miR-16-5p, mmu-miR-93-5p, mmu-miR-150-5p, mmu-miR-20b-5p
